immunoglobulin V(D)J recombination
Mus musculus, miEAA, miRPathDB GO Biological process mature

microRNAs (1):
- mmu-miR-3078-5p
